Organism: Gallus gallus
Source: Gene Ontology annotations
Aspect: biological process
Evidence codes: IBA biological aspect of ancestor; IEA electronic annotation

Genes annotated directly (3):
- SLC22A5 (solute carrier family 22 member 5): involved in, IBA; IEA
- SLC22A4 (solute carrier family 22 member 4): involved in, IBA; IEA
- SLC22A3 (solute carrier family 22 member 3): involved in, IEA

Further genes annotated to more specific terms (8):
- DDO (D-aspartate oxidase)
- PDZK1P1 (PDZ domain containing 1 pseudogene 1)
- SLC16A9 (solute carrier family 16 member 9)
- SLC25A19 (solute carrier family 25 member 19)
- SLC25A20 (solute carrier family 25 member 20)
- SLC25A29 (solute carrier family 25 member 29)
- SLC6A14 (solute carrier family 6 member 14)
- SLC7A6 (solute carrier family 7 member 6)

GO term: quaternary ammonium group transport
The directed movement into, out of or within a cell, or between cells, by means of some agent such as a transporter or pore of quaternary ammonium compounds, any compound that can be regarded as derived from ammonium hydroxide or an ammonium salt by replacement of all four hydrogen atoms of the NH4+ ion by organic groups.
Identifier: GO:0015697
Synonyms: quaternary amine transport; quaternary ammonium compound transport
Parent terms: is a nitrogen compound transport
Child terms with annotated genes: amino-acid betaine transport (8); thiamine pyrophosphate transmembrane transport (1); O-acyl-L-carnitine transmembrane transport (2)
